Disease: triosephosphate isomerase deficiency
Species: Caenorhabditis elegans
Database: Alliance of Genome Resources disease annotations
Description: A glucose metabolism disorder that is characterized by chronic haemolytic anaemia, cardiomyopathy, susceptibility to infections and severe neurological dysfunction, and has material basis in the triosephosphate isomerase enzyme (TPI1) gene inherited as an autosomal recessive trait.
Identifier: DOID:0050884
Synonyms: TPID; triose phosphate-isomerase deficiency
Parent terms: is a congenital nonspherocytic hemolytic anemia; is a glucose metabolism disease
Evidence codes: IEA electronic annotation

Associated genes (1):
- tpi-1 (Triosephosphate isomerase): implicated via orthology, IEA based on TPI1 (Hsa), TPI1 (Sce), Tpi (Dme), Tpi1 (Mmu)
